# Carbonic anhydrase, alpha-class, conserved site

Organism: Homo sapiens
Source: Harmonizome dataset InterPro Predicted Protein Domain Annotations
Set type: protein domain
Association: protein-protein domain associations by sequence similarity to domain signatures
Measurement: association by computational motif search

Genes (12):
- CA13 (carbonic anhydrase 13)
- CA5A (carbonic anhydrase 5A)
- CA8 (carbonic anhydrase 8 (inactive))
- CA12 (carbonic anhydrase 12)
- CA3 (carbonic anhydrase 3)
- CA5B (carbonic anhydrase 5B)
- CA7 (carbonic anhydrase 7)
- CA1 (carbonic anhydrase 1)
- CA9 (carbonic anhydrase 9)
- CA4 (carbonic anhydrase 4)
- CA6 (carbonic anhydrase 6)
- CA2 (carbonic anhydrase 2)

Link: https://www.ebi.ac.uk/interpro/entry/IPR018338
